# Calcifying Epithelial Odontogenic Tumor

Organism: Homo sapiens
Source: Enrichr library Rare Diseases AutoRIF Gene Lists
Set type: genes associated with a disease
Resource: https://amp.pharm.mssm.edu/geneshot/

Genes (41):
- GLI1 (GLI family zinc finger 1)
- PIK3CA (phosphatidylinositol-4,5-bisphosphate 3-kinase catalytic subunit alpha)
- KIT (KIT proto-oncogene, receptor tyrosine kinase)
- AMBN (ameloblastin)
- MSC (musculin)
- GLI2 (GLI family zinc finger 2)
- MMP20 (matrix metallopeptidase 20)
- MMP7 (matrix metallopeptidase 7)
- CD1A (CD1a molecule)
- TP53 (tumor protein p53)
- REN (renin)
- KDR (kinase insert domain receptor)
- CKAP4 (cytoskeleton associated protein 4)
- VIP (vasoactive intestinal peptide)
- MMP2 (matrix metallopeptidase 2)
- PTCH1 (patched 1)
- IK (IK cytokine)
- TPTE (transmembrane phosphatase with tensin homology)
- MAF (MAF bZIP transcription factor)
- KRT5 (keratin 5)
- GAL (galanin and GMAP prepropeptide)
- CCS (copper chaperone for superoxide dismutase)
- CDKN2A (cyclin dependent kinase inhibitor 2A)
- KLK4 (kallikrein related peptidase 4)
- WNT5A (Wnt family member 5A)
- CDKN2C (cyclin dependent kinase inhibitor 2C)
- NOTCH1 (notch receptor 1)
- SRI (sorcin)
- IDE (insulin degrading enzyme)
- JAK3 (Janus kinase 3)
- ODAM (odontogenic, ameloblast associated)
- APC (APC regulator of Wnt signaling pathway)
- EGFR (epidermal growth factor receptor)
- PTEN (phosphatase and tensin homolog)
- EPCAM (epithelial cell adhesion molecule)
- HOXC13 (homeobox C13)
- SACS (sacsin molecular chaperone)
- AMTN (amelotin)
- SHH (sonic hedgehog signaling molecule)
- PCNA (proliferating cell nuclear antigen)
- MKI67 (marker of proliferation Ki-67)
